# GO0052796 exo alpha 2 >8 sialidase activity

Organism: Mus musculus
Source: miEAA, miRWalk GO mature

microRNAs (1):
mmu-miR-7b-5p
